Organism: Gallus gallus
Source: Gene Ontology annotations
Aspect: biological process
Evidence codes: IEA electronic annotation

Genes annotated directly (2):
- PELI2 (pellino E3 ubiquitin protein ligase family member 2): involved in, IEA
- PELI3 (pellino E3 ubiquitin protein ligase family member 3): involved in, IEA

Further genes annotated to more specific terms (1):
- SIGIRR (single Ig and TIR domain containing)

GO term: regulation of Toll signaling pathway
Any process that modulates the frequency, rate or extent of the Tl signaling pathway.
Identifier: GO:0008592
Synonyms: regulation of Tl signaling pathway; regulation of Tl signalling pathway; regulation of Toll signalling pathway
Parent terms: is a regulation of signal transduction
Regulates: regulates Toll signaling pathway
Child terms with annotated genes: negative regulation of Toll signaling pathway (1)
